Vogt-Koyanagi-Harada disease
Drosophila melanogaster, Alliance of Genome Resources disease annotations

An autoimmune disease that is caused by T helper cell mediated autoimmune attack of melanocytes resulting in inflammation of the inside of the eye, whitening of hair, skin pigment loss, and meningitis.

Identifier: DOID:12297
Synonyms: Harada's disease; uveomeningoencephalitic syndrome; uveomeningoencephalitides; Uveomeningoencephalitis; VKH Syndrome; VKH Syndrome (Vogt Koyanagi Harada)
Parent terms: is a autoimmune disease of skin and connective tissue; is a uveitis; is a syndrome; is a autoimmune disease of the nervous system
Evidence codes: IEA electronic annotation

Associated genes (1):
- mys (myospheroid): marker via orthology, IEA based on ITGB2 (Hsa)
